Organism: Homo sapiens
Source: GenCC gene-disease validity submissions

Genes (1):
- MYO5B (myosin VB): strong (autosomal recessive, Labcorp Genetics (formerly Invitae)) PMID:27532546 PMID:28027573

Disease: cholestasis, progressive familial intrahepatic, 10
Identifier: MONDO:0030810
